Stem cell, Kidney, Renal Clear Cell Carcinoma
Homo sapiens, CellMarker 2.0

Cell Ontology: CL:0000034
Papers: Inhibiting WNT and NOTCH in renal cancer stem cells and the implications for human patients. Nature communications 2020 (PMID 32066735)
Tissue: Kidney
Condition: Renal Clear Cell Carcinoma

Marker genes (3):
- ITGB1 (integrin subunit beta 1): reported as CD29; experiment (PMID 32066735)
- PROM1 (prominin 1): reported as CD133; experiment (PMID 32066735)
- CD24 (CD24 molecule): experiment (PMID 32066735)
